Organism: Schizosaccharomyces pombe
Source: Gene Ontology annotations
Aspect: biological process
Evidence codes: ISO sequence orthology

Genes annotated directly (1):
- coq10 (ubiquinone-binding protein Coq10): involved in, ISO

Further genes annotated to more specific terms (14):
- coq12 (NADH-dependent flavin oxidoreductase)
- coq3 (hexaprenyldihydroxybenzoate methyltransferase Coq3)
- arh1 (mitochondrial)
- coq6 (monooxygenase Coq6)
- coq8 (protein kinase COQ8)
- dps1 (decaprenyl diphosphate synthase subunit Dps1)
- coq4
- coq5 (C-methytransferase)
- coq11
- coq7
- dlp1 (decaprenyl diphosphate synthase subunit 2 Dlp1)
- coq9
- ppt1 (para-hydroxybenzoate--polyprenyltransferase Ppt1)
- etp1 (monooxygenase-ferredoxin fusion protein)

GO term: ubiquinone metabolic process
The chemical reactions and pathways involving ubiquinone, a lipid-soluble electron-transporting coenzyme.
Identifier: GO:0006743
Synonyms: coenzyme Q metabolic process; coenzyme Q metabolism; ubiquinone metabolism
Parent terms: is a quinone metabolic process
Child terms with annotated genes: ubiquinone biosynthetic process (14)
